# lipid modification (GO:0030258)

Organism: Homo sapiens
Source: miEAA, GO Annotations indirect mature

microRNAs (116):
- hsa-let-7b-5p
- hsa-miR-124-3p
- hsa-miR-1273h-5p
- hsa-miR-1275
- hsa-miR-1306-5p
- hsa-miR-1343-5p
- hsa-miR-147a
- hsa-miR-185-5p
- hsa-miR-198
- hsa-miR-19b-3p
- hsa-miR-2113
- hsa-miR-218-5p
- hsa-miR-24-3p
- hsa-miR-3074-5p
- hsa-miR-30b-3p
- hsa-miR-30c-1-3p
- hsa-miR-30c-2-3p
- hsa-miR-3127-3p
- hsa-miR-3149
- hsa-miR-3150a-3p
- hsa-miR-3175
- hsa-miR-3178
- hsa-miR-328-3p
- hsa-miR-3606-3p
- hsa-miR-3613-3p
- hsa-miR-3650
- hsa-miR-3667-3p
- hsa-miR-3679-3p
- hsa-miR-3689a-3p
- hsa-miR-3689b-3p
- hsa-miR-3689c
- hsa-miR-3714
- hsa-miR-3910
- hsa-miR-3977
- hsa-miR-4257
- hsa-miR-4282
- hsa-miR-4284
- hsa-miR-4291
- hsa-miR-4297
- hsa-miR-4300
- hsa-miR-4306
- hsa-miR-4310
- hsa-miR-4325
- hsa-miR-4327
- hsa-miR-4455
- hsa-miR-4477a
- hsa-miR-4525
- hsa-miR-4644
- hsa-miR-4665-5p
- hsa-miR-4719
- hsa-miR-4722-3p
- hsa-miR-4723-5p
- hsa-miR-4762-5p
- hsa-miR-4793-3p
- hsa-miR-4794
- hsa-miR-484
- hsa-miR-496
- hsa-miR-5010-3p
- hsa-miR-5010-5p
- hsa-miR-5011-3p
- hsa-miR-506-3p
- hsa-miR-513a-3p
- hsa-miR-513b-5p
- hsa-miR-513c-3p
- hsa-miR-515-5p
- hsa-miR-519d-5p
- hsa-miR-519e-5p
- hsa-miR-548as-3p
- hsa-miR-5581-5p
- hsa-miR-5591-5p
- hsa-miR-561-3p
- hsa-miR-5695
- hsa-miR-5698
- hsa-miR-574-5p
- hsa-miR-6069
- hsa-miR-6090
- hsa-miR-6134
- hsa-miR-615-3p
- hsa-miR-625-5p
- hsa-miR-6499-5p
- hsa-miR-664a-5p
- hsa-miR-6726-5p
- hsa-miR-6727-3p
- hsa-miR-6731-5p
- hsa-miR-6747-3p
- hsa-miR-6752-3p
- hsa-miR-6756-3p
- hsa-miR-6763-5p
- hsa-miR-6779-5p
- hsa-miR-6780a-5p
- hsa-miR-6788-5p
- hsa-miR-6800-3p
- hsa-miR-6818-5p
- hsa-miR-6825-5p
- hsa-miR-6826-3p
- hsa-miR-6827-5p
- hsa-miR-6847-5p
- hsa-miR-6850-3p
- hsa-miR-6867-5p
- hsa-miR-6868-3p
- hsa-miR-6870-5p
- hsa-miR-6885-3p
- hsa-miR-7111-5p
- hsa-miR-7113-3p
- hsa-miR-7157-5p
- hsa-miR-7854-3p
- hsa-miR-7974
- hsa-miR-7977
- hsa-miR-8070
- hsa-miR-8085
- hsa-miR-8485
- hsa-miR-874-5p
- hsa-miR-887-5p
- hsa-miR-920
- hsa-miR-939-5p
- hsa-miR-98-5p
